Compound: ellagic acid
Species: Homo sapiens
Database: DSigDB
Evidence: PubChem bioassay activity

Targets (59):
- ABL1 (ABL proto-oncogene 1, non-receptor tyrosine kinase)
- HBB (hemoglobin subunit beta): Potency 10.0 uM
- FEN1 (flap structure-specific endonuclease 1): Potency 1.5849 uM
- RUNX1 (RUNX family transcription factor 1): Potency 0.1585 uM
- GLS (glutaminase): Potency 2.8184 uM
- POLI (DNA polymerase iota): Potency 0.1 uM; Potency 1.122 uM
- PREPL (prolyl endopeptidase like)
- HPGD (15-hydroxyprostaglandin dehydrogenase): Potency 0.1259 uM; Potency 0.8913 uM
- POLH (DNA polymerase eta): Potency 0.7943 uM
- GSTO1 (glutathione S-transferase omega 1)
- PLA2G7 (phospholipase A2 group VII)
- PAFAH1B3 (platelet activating factor acetylhydrolase 1b catalytic subunit 3)
- PLK1 (polo like kinase 1): Potency 8.4368 uM
- FASN (fatty acid synthase)
- RGS8 (regulator of G protein signaling 8)
- IL1B (interleukin 1 beta)
- TNNT2 (troponin T2, cardiac type)
- ESR1 (estrogen receptor 1)
- DNMT1 (DNA methyltransferase 1)
- GRK2 (G protein-coupled receptor kinase 2)
- HKDC1 (hexokinase domain containing 1)
- PAFAH1B2 (platelet activating factor acetylhydrolase 1b catalytic subunit 2)
- PPP1CA (protein phosphatase 1 catalytic subunit alpha)
- EHMT2 (euchromatic histone lysine methyltransferase 2): Potency 1.2589 uM
- DLD (dihydrolipoamide dehydrogenase)
- ESR2 (estrogen receptor 2)
- GNAO1 (G protein subunit alpha o1)
- USP2 (ubiquitin specific peptidase 2): Potency 1.122 uM
- MAPK1 (mitogen-activated protein kinase 1): Potency 19.9526 uM
- POLB (DNA polymerase beta): Potency 0.1585 uM
- GNAI1 (G protein subunit alpha i1)
- MAPT (microtubule associated protein tau): Potency 12.5893 uM; Potency 14.1254 uM; Potency 31.6228 uM
- PTPN5 (protein tyrosine phosphatase non-receptor type 5)
- TNNC1 (troponin C1, slow skeletal and cardiac type)
- POLK (DNA polymerase kappa): Potency 0.1259 uM; Potency 0.2512 uM; Potency 0.7943 uM
- VDR (vitamin D receptor): Potency 39.8107 uM
- CBFB (core-binding factor subunit beta): Potency 0.1585 uM
- BCL2L1 (BCL2 like 1)
- BAZ2B (bromodomain adjacent to zinc finger domain 2B): Potency 0.7943 uM
- SIX1 (SIX homeobox 1)
- EIF4G1 (eukaryotic translation initiation factor 4 gamma 1)
- PAFAH2 (platelet activating factor acetylhydrolase 2)
- BLM (BLM RecQ like helicase): Potency 1.122 uM; Potency 1.9953 uM; Potency 15.8489 uM
- RIN1 (Ras and Rab interactor 1)
- RGS12 (regulator of G protein signaling 12)
- HSPA1A (heat shock protein family A (Hsp70) member 1A): IC50 0.76 uM
- MCL1 (MCL1 apoptosis regulator, BCL2 family member): Absolute IC50 0.57 uM; IC50 54.0 uM
- TNNI3 (troponin I3, cardiac type)
- NR2E3 (nuclear receptor subfamily 2 group E member 3)
- SMAD3 (SMAD family member 3): IC50 0.142 uM
- MPI (mannose phosphate isomerase)
- SUMO1 (small ubiquitin like modifier 1)
- CTDSP1 (CTD small phosphatase 1)
- HSPA8 (heat shock protein family A (Hsp70) member 8): IC50 99.2 uM
- APOBEC3G (apolipoprotein B mRNA editing enzyme catalytic subunit 3G): Average IC50 0.45 uM
- GAPDH (glyceraldehyde-3-phosphate dehydrogenase)
- RGS7 (regulator of G protein signaling 7)
- CYP2C19 (cytochrome P450 family 2 subfamily C member 19): Potency 31.6228 uM
- CYP1A2 (cytochrome P450 family 1 subfamily A member 2)
